Colon_Qiao09_91genes
Homo sapiens, GeneSigDB

Table 2 Complete list of genes differentially expressed in HCT116-XIAP-/- cells relative to HCT116-XIAP+/+ cells (at least 4-fold)

Tissue: Colon
Study organism: Human
Platform: affy_U133Plus2
Source paper: PMID 18704457, Table21

Genes (88):
- WNT16 (Wnt family member 16)
- TRNT1 (tRNA nucleotidyl transferase 1)
- CFC1 (cryptic, EGF-CFC family member 1)
- HTR7 (5-hydroxytryptamine receptor 7)
- CPT1B (carnitine palmitoyltransferase 1B)
- APOBEC3G (apolipoprotein B mRNA editing enzyme catalytic subunit 3G)
- RBP1 (retinol binding protein 1)
- ZBTB18 (zinc finger and BTB domain containing 18)
- MED17 (mediator complex subunit 17)
- VGLL3 (vestigial like family member 3)
- PCDH7 (protocadherin 7)
- PDGFC (platelet derived growth factor C)
- ZNF222 (zinc finger protein 222)
- SLC2A3 (solute carrier family 2 member 3)
- SLC18B1 (solute carrier family 18 member B1)
- ZNF502 (zinc finger protein 502)
- SUGT1P3 (SUGT1 pseudogene 3)
- LYPLAL1 (lysophospholipase like 1)
- KRT14 (keratin 14)
- DMD (dystrophin)
- CLASP1 (cytoplasmic linker associated protein 1)
- NELFB (negative elongation factor complex member B)
- PDE4B (phosphodiesterase 4B)
- ZNF236 (zinc finger protein 236)
- FBXO9 (F-box protein 9)
- NAV3 (neuron navigator 3)
- C4BPB (complement component 4 binding protein beta)
- APBB3 (amyloid beta precursor protein binding family B member 3)
- TBC1D5 (TBC1 domain family member 5)
- KLHL17 (kelch like family member 17)
- PAG1 (phosphoprotein membrane anchor with glycosphingolipid microdomains 1)
- PABPN1 (poly(A) binding protein nuclear 1)
- CTNNA2 (catenin alpha 2)
- AP5Z1 (adaptor related protein complex 5 subunit zeta 1)
- TUSC3 (tumor suppressor candidate 3)
- TWIST1 (twist family bHLH transcription factor 1)
- LMAN1 (lectin, mannose binding 1)
- CREB5 (cAMP responsive element binding protein 5)
- GAS6 (growth arrest specific 6)
- TNIK (TRAF2 and NCK interacting kinase)
- CYP4F11 (cytochrome P450 family 4 subfamily F member 11)
- HEPH (hephaestin)
- ALDH3A1 (aldehyde dehydrogenase 3 family member A1)
- DBT (dihydrolipoamide branched chain transacylase E2)
- HS3ST3B1 (heparan sulfate-glucosamine 3-sulfotransferase 3B1)
- SEMA3C (semaphorin 3C)
- KPNA3 (karyopherin subunit alpha 3)
- FLRT3 (fibronectin leucine rich transmembrane protein 3)
- SELENOP (selenoprotein P)
- EPC2 (enhancer of polycomb 2)
- SPRY4 (sprouty RTK signaling antagonist 4)
- NANOS1 (nanos C2HC-type zinc finger 1)
- PBX1 (PBX homeobox 1)
- PKIB (cAMP-dependent protein kinase inhibitor beta)
- PTEN (phosphatase and tensin homolog)
- CXCL8 (C-X-C motif chemokine ligand 8)
- CTSC (cathepsin C)
- ITGB8 (integrin subunit beta 8)
- MAGI1 (membrane associated guanylate kinase, WW and PDZ domain containing 1)
- KLRC2 (killer cell lectin like receptor C2)
- THBS1 (thrombospondin 1)
- DGKB (diacylglycerol kinase beta)
- IGFBP3 (insulin like growth factor binding protein 3)
- ANXA10 (annexin A10)
- ARID3B (AT-rich interaction domain 3B)
- BTN1A1 (butyrophilin subfamily 1 member A1)
- FCGR3B (Fc gamma receptor IIIb)
- ZNF587 (zinc finger protein 587)
- DYRK1A (dual specificity tyrosine phosphorylation regulated kinase 1A)
- SULT1A3 (sulfotransferase family 1A member 3)
- ADAM19 (ADAM metallopeptidase domain 19)
- TGFBI (transforming growth factor beta induced)
- MBNL1 (muscleblind like splicing regulator 1)
- KLRC3 (killer cell lectin like receptor C3)
- ZNF804A (zinc finger protein 804A)
- HNF4G (hepatocyte nuclear factor 4 gamma)
- XDH (xanthine dehydrogenase)
- BTBD3 (BTB domain containing 3)
- RAB4B (RAB4B, member RAS oncogene family)
- CHD2 (chromodomain helicase DNA binding protein 2)
- ENC1 (ectodermal-neural cortex 1)
- NFATC1 (nuclear factor of activated T cells 1)
- GNG11 (G protein subunit gamma 11)
- UGGT2 (UDP-glucose glycoprotein glucosyltransferase 2)
- FST (follistatin)
- XIAP (X-linked inhibitor of apoptosis)
- ARHGAP5 (Rho GTPase activating protein 5)
- RASSF6 (Ras association domain family member 6)
